Organism: Homo sapiens
Source: Probes & Drugs

Targets (6):
- APP (amyloid beta precursor protein): biochemical pActivity 5.17
- HDAC1 (histone deacetylase 1): cellular pActivity 5.92
- HDAC11 (histone deacetylase 11): cellular pActivity 5.53
- HDAC2 (histone deacetylase 2): cellular pActivity 5.32
- HDAC6 (histone deacetylase 6): cellular pActivity 7.96
- HDAC8 (histone deacetylase 8): cellular pActivity 5.93

Compound: PD081043
